Organism: Macaca mulatta
Source: Gene Ontology annotations
Aspect: cellular component
Evidence codes: IBA biological aspect of ancestor; IEA electronic annotation

Genes annotated directly (4):
- EPS8 (EGFR pathway substrate 8, signaling adaptor): part of, IEA
- GRIN1: part of, IEA; IBA
- GRIN3A: part of, IEA
- GRIN3B: part of, IEA

Genes annotated directly: part of, IBA; IEA (4):
GRIN2A, GRIN2B, GRIN2C, GRIN2D

GO term: NMDA selective glutamate receptor complex
An assembly of four or five subunits which form a structure with an extracellular N-terminus and a large loop that together form the ligand binding domain. The C-terminus is intracellular. The ionotropic glutamate receptor complex itself acts as a ligand gated ion channel; on binding glutamate, charged ions pass through a channel in the center of the receptor complex. NMDA receptors are composed of assemblies of NR1 subunits (Figure 3) and NR2 subunits, which can be one of four separate gene products (NR2A-D). Expression of both subunits are required to form functional channels. The glutamate binding domain is formed at the junction of NR1 and NR2 subunits. NMDA receptors are permeable to calcium ions as well as being permeable to other ions. Thus NMDA receptor activation leads to a calcium influx into the post-synaptic cells, a signal thought to be crucial for the induction of NMDA-receptor dependent LTP and LTD.
Identifier: GO:0017146
Synonyms: N-methyl-D-aspartate selective glutamate receptor complex; NMDA-selective glutamate receptor
Parent terms: is a ionotropic glutamate receptor complex
